nucleoside diphosphate kinase activity
Homo sapiens, Harmonizome dataset GO Molecular Function Annotations 2025

Catalysis of the reaction: ATP + nucleoside diphosphate = ADP + nucleoside triphosphate. (Gene Ontology, GO_0004550)

Link: http://amigo.geneontology.org/amigo/term/GO:0004550
Set type: molecular function
Association: gene-molecular function associations from curated gene annotations
Measurement: association by literature curation

Genes (15):
AK8, AK4, AK5, NME7, CMPK1, DTYMK, NME6, NME4, NME1, NME3, CMPK2, AK7, AK9, AK1, NME2
